GO term: protein import into nucleus
Species: Candida parapsilosis CDC317
Database: Gene Ontology annotations
Description: The directed movement of a protein from the cytoplasm to the nucleus.
Identifier: GO:0006606
Synonyms: establishment of protein localization to nucleus; protein import into cell nucleus; protein nucleus import; protein transport from cytoplasm to nucleus
Parent terms: is a intracellular protein transport; is a protein localization to nucleus; is a import into nucleus; is a establishment of protein localization to organelle
Aspect: biological process
Evidence codes: IEA electronic annotation

Genes annotated directly (3):
- CPAR2_702120 (uncharacterized protein): acts upstream of or within, IEA
- CPAR2_302670 (karyopherin alpha): acts upstream of or within, IEA
- CPAR2_106230 (karyopherin beta): acts upstream of or within, IEA
